ZNF219 (zinc finger protein 219)
Homo sapiens, ChEA3 tissue library, lung

Content: genes co-expressed with the factor in samples of this tissue

Co-expressed genes (300):
DYNLL1P7, CTC-425K20.1, RP11-367G18.2, RPL21P42, SPATS2, CELP, TCEAL3, RPL21P66, RP11-648O15.1, CTD-2550O8.5, CLIC4P1, BTBD10P1, RPS15AP11, THAP3, ANKRD11, CTD-3214H19.12, RWDD4P1, RP11-203F10.6, RP11-23E10.4, USP48, PPEF1, IPO7P2, LYRM2, NUFIP1P1, GNAI3,
SREK1IP1, FAM153CP, GRIK4, RCL1, RP11-737O24.3, C12orf43, PTGR2, HVCN1, HACE1, RP1-99E18.2, EIF2AK2, RPL21P126, CTC-539A10.7, IZUMO2, AC004953.1, CFHR1, TMCC1, FUBP3, DNAJC16, ZNF350, CFAP184, EIF1AX, RGS22, ZNF616, LRWD1,
IZUMO1, PPP3CB, MMP24OS, NACC2, RP11-804M7.1, PBX1, TIMM23B, AC013399.3, TUBB2BP1, AC073065.3, RPL21P67, FMC1, FADS6, ATF4P3, OLAH, IRAK1BP1, NPM1P27, KCNJ16, NPY6RP, MRPL47, ACTR3, RFX4, SAMD10, RP11-506B6.7, DAND5,
PIP5K1C, NDUFAF8, ZNF684, PAFAH1B3, COG7, RPL15P3, CAPNS1, PI4KAP1, MTCO1P11, TARM1, RP11-680E19.1, DPH1, TMEM17, RP11-492M23.2, ZDHHC24, RP11-390M11.1, RNF141, PDLIM4, RPL32P3, SPA17, CTD-2090I13.3, CAMK2N1, P2RX3, LGALS1, HOXB5,
UBE2A, VHL, RPL21P119, CAPN5, RPL21P131, RBM20, AMOTL2, TASOR, CASQ1, TUBB2A, SNX22, ELFN1, KCTD1, ATP5MF, ZNF567, SMAD9, SLC4A8, ZNF490, RNF157, ABCD1, MYH3, DNAJC5, RP11-820K3.2, IPO5P1, AC009302.2,
ANKRD40, GPR82, SDHC, TAF6, LRRC19, PDIA3P1, DLGAP4, HOOK2, TFB1M, USP9YP3, TUFM, CNOT4, C5AR2, LIMS2, PRR16, MRPS31P5, CCDC152, TBCEL, KLK2, SUPT6H, SLC35B1, DHRS4, G6PC3, PGA3, NPHS1,
APCDD1, AP2A2, LDHBP1, C8orf76, SHCBP1L, ASPSCR1, RNF222, NOP14, CTC-454I21.3, HOGA1, LRRD1, TRIM56, GTF2IP7, SLC30A3, CNOT10, COPS7B, PI4K2A, ARHGEF15, IFT20, SLC29A4, GPR160, USP28, UEVLD, PNPLA2, MTCO3P21,
SAMD11, RNF215, C19orf44, MYL12A, SCIMP, LA16C-431H6.6, INSYN1, ARSK, FHIT, TERF2, MUM1, GLB1L3, PPP1R35, SLC35G5, LRRC4C, ZNF526, UFC1, SCNM1, BMP2, TRMT10B, MTND2P12, P2RX6, PRKAA2, CCDC144CP, VDR,
HSP90AB7P, ZNF461, NME6, MYL10, P2RY11, CYP2B6, COX6B2, AGBL1, GAL3ST4, PPA2, TMEM44, LIAS, ACBD7, TSPAN4, CTD-2301A4.3, CDH19, GAMT, SIX3, DZIP3, ATP2A2, FBXO43, SERPINB10, EXPH5, TMEM191C, UNGP1,
SLC25A30, RP11-294O2.1, TLCD1, RDH5, MRI1, EMC10, ZDHHC14, SLC12A4, C8orf44, ZNF814, HYAL1, MAFK, CLCC1, THOC5, KANK2, C19orf47, DNASE2, RP11-484L7.1, XXYLT1, HAP1, LBHD1, FARP1, MTRF1, ZNF334, FBXO27,
NCKAP5, PACS2, DCTD, CNOT11, HCN2, FAH, PTGFR, GAS7, EFNA2, ASZ1, PDE7B, AP4M1, ZSCAN18, ZNF264, PRRT3, RTN4RL2, EMC3-AS1, DNASE1L3, CNN3, GJC1, TMEM184A, DACT2, SRA1, ZSCAN29, EGFL8,
GABBR2, MICOS10, MMP24, CIMIP2A, USH1C, PGAP4, ULK1, MASP1, CCDC180, KCTD20, ACYP2, NDN, HNRNPA0, PABPC1P11, HOXA3, NALF1, PPM1F, SULT1A4, GIGYF2, CCDC198, AC013474.4, LPAR3, CTB-63M22.1, ZNF618, NANOS1
